Organism: Arabidopsis thaliana
Source: Gene Ontology annotations
Aspect: molecular function
Evidence codes: IBA biological aspect of ancestor; IDA direct assay; IEA electronic annotation; ISS sequence or structural similarity

Genes annotated directly (4):
- AAPT1 (aminoalcoholphosphotransferase 1): enables, IEA
- AAPT2 (aminoalcoholphosphotransferase): enables, IEA
- AT3G15830 (phosphatidic acid phosphatase-related / PAP2-like protein): enables, ISS; IBA
- ROD1 (phosphatidic acid phosphatase-related / PAP2-like protein): enables, IDA PMID:19833868; IBA

GO term: diacylglycerol cholinephosphotransferase activity
Catalysis of the reaction: CDP-choline + 1,2-diacylglycerol = CMP + a phosphatidylcholine.
Identifier: GO:0004142
Parent terms: is a CDP-alcohol phosphatidyltransferase activity
